# PMC3881294 F2

Organism: Homo sapiens
Source: Enrichr library PFOCR Pathways 2023
Set type: genes read from a pathway figure of a published paper
Resource: https://pfocr.wikipathways.org/

Genes (9):
- DGAT1 (diacylglycerol O-acyltransferase 1)
- DGAT2 (diacylglycerol O-acyltransferase 2)
- LPA (lipoprotein(a))
- MAG (myelin associated glycoprotein)
- MGAT1 (alpha-1,3-mannosyl-glycoprotein 2-beta-N-acetylglucosaminyltransferase)
- MGAT2 (alpha-1,6-mannosyl-glycoprotein 2-beta-N-acetylglucosaminyltransferase)
- MGAT3 (beta-1,4-mannosyl-glycoprotein 4-beta-N-acetylglucosaminyltransferase)
- PC (pyruvate carboxylase)
- PCX

Study: PMC3881294
